Metabolic Side Effects of Drugs and Substances
Rattus norvegicus, Rat Genome Database disease ontology annotations

Specific effects of drugs and substances on metabolic pathways such as those occurring through the CYTOCHROME P-450 ENZYME SYSTEM. These include effects that often result in DRUG INTERACTIONS; FOOD-DRUG INTERACTIONS; and HERB-DRUG INTERACTIONS.

Identifier: DOID:9007639
Synonyms: Drug Effects on Metabolism; Metabolic Side Effects of Drugs; Metabolic Side Effects of Substances; Substance Effects on Metabolism
Parent terms: is a Drug-Related Side Effects and Adverse Reactions
Evidence codes: IEP expression pattern; ISO sequence orthology

Genes annotated directly (6):
- Cyp1a2 (cytochrome P450, family 1, subfamily a, polypeptide 2): IEP PMID:12688525; IEP PMID:25687613 | treatment, IEP PMID:16520233
- Cyp1a1 (cytochrome P450, family 1, subfamily a, polypeptide 1): IEP PMID:25687613
- Myh7 (myosin heavy chain 7): IEP PMID:25687613
- Nppa (natriuretic peptide A): IEP PMID:25687613
- Nppb (natriuretic peptide B): IEP PMID:25687613
- Cyp2b3 (cytochrome P450, family 2, subfamily b, polypeptide 3): susceptibility, ISO PMID:27289271
